SCAF1
Homo sapiens, miEAA, miRTarBase mature

microRNAs (4):
hsa-miR-103a-3p hsa-miR-30a-5p hsa-miR-320a-3p hsa-miR-92b-3p
